HMG20A (high mobility group 20A)
Homo sapiens, ChEA3 tissue library, innate immunity

Content: genes co-expressed with the factor in samples of this tissue

Co-expressed genes (300):
TPR, TASOR, BBX, TCF12, RBBP4, ZNF217, NEK1, ARHGAP19, CAPRIN1, GSTCD, XPO1, ZMYM3, EIF4B, ZNF253, SNRNP200, MYO9A, ARB2A, SUDS3, FBXW2, PUM2, ANP32A, CHD4, ZNF197, KIAA1143, ZMYM4,
DCAF7, PKP4, ZNF594, TMED8, KDM3B, CSNK2A1, CLPX, TOPBP1, ANKRD46, SERINC3, ANKRD17, OBI1, PEX1, RCOR3, SMARCAD1, CKAP5, PDS5A, RNF170, USP48, ZFP64, ZKSCAN8, SF3B1, DPY19L4, TBL1XR1, TTBK2,
EEF1G, PDCD4, ZNF770, IPO8, CBX3, SMARCC1, RANBP6, ZNF106, ZNF91, DNAAF10, TAF1, SIN3A, POLR2B, SMARCA2, TOP2B, IPO9, NNT, AKAP11, HP1BP3, RPRD2, DHTKD1, CTPS2, STAU2, NSD2, PHF20L1,
E2F5, GTF2I, CEP57, ZNF740, NONO, CELF2, XPOT, GIGYF2, SMC1A, TOMM20, PARP1, CSDE1, HNRNPU, SUPT16H, NAE1, HERC1, UBXN2B, ZNF638, CCDC14, CDC5L, NUCKS1, ACACA, PANK1, ADNP, SRSF1,
NUP43, VIRMA, LRRC58, RPRD1A, PARG, NSD3, ATXN7L3B, ZFP90, QSER1, NSD1, HNRNPA1, HERC2, RFX7, BCKDHB, XPO7, SHPRH, CEP97, MTREX, GLCCI1, SFXN1, DHX57, PHF3, CFAP97, PRKDC, FBXO21,
DCAF17, GTPBP8, RFC1, LEO1, MSH2, SNRNP48, ZNF627, ANKIB1, DARS1, ZKSCAN1, SMC2, CBX5, CUL4B, ALKBH8, MLEC, SET, HLTF, HMGB1, EIF4G3, SRPK2, IREB2, SIKE1, DBT, CLASP2, EEF1A1,
HNRNPR, EEF2, ICE2, LANCL1, ANP32E, MRPL19, THOC2, CHD6, ZBTB44, HIPK1, SLC35E2B, KLHL36, G3BP2, CCNB1IP1, ZFP62, GOLGB1, SKA2, RNF20, ACADM, CAND1, MBTD1, ACLY, SSRP1, TP53BP1, DNAJC10,
BMPR1A, PDS5B, ZNF518A, GPHN, C2CD5, GPAM, ZNF772, INCENP, RPL7L1, ZNF148, KBTBD6, AARS1, PHF6, PEX11A, BAZ1B, FAM185A, S100PBP, ZC3H11A, CLASP1, SEPTIN2, TLCD5, RBMX, ODF2, ZNF776, PABPC1,
PRMT6, RHPN2, SCRN3, EPS15, CBR4, AGO1, USP13, CARNMT1, COMMD3-BMI1, RBM12B, ABLIM1, CLTC, NR2C2, ARID1B, PALMD, ELAPOR2, TMEM231, PCMTD2, SYT9, MATR3, CTCF, G2E3, CILK1, AKAP9, MTF2,
LMAN2L, NUDT21, WDR82, THNSL1, ZNF548, ALDH18A1, NF1, PM20D2, CHD8, RALGPS2, ZC3H6, DENR, EIF4G2, SERBP1, KIAA0232, SOCS7, DPY19L3, PDIK1L, PRKAR1A, MTR, ARHGAP35, DCK, DCTN5, HIP1R, GPSM2,
EMSY, SNAPC3, ALMS1, BCL7A, CASP8AP2, ABL1, ZFP30, SACS, EIF3E, IK, ACTG1, UBE3B, CDK19, DDX17, FBXO25, TUBGCP4, TRUB1, ZNF292, AASDHPPT, YWHAZ, PHF14, FOXK1, AFF3, MAN1A2, ZNF418,
ZMYM2, SLC35B4, PHC3, ZNF260, HACE1, ZFP14, DCP2, EPHB4, CFL2, CANX, PJA2, UBR5, CNOT6, OSBPL9, SRBD1, MIGA1, PMS2, VEZT, CCP110, ZNF391, PTPN4, TUBGCP3, OXR1, AP3M2, SETD2
